# oocyte morphology variant

Organism: Caenorhabditis elegans
Source: WormBase phenotype annotations
Further genes annotated only to more specific terms: 318

Haploid female germ cells (oocytes) exhibit variations in their overall structure, appearance or contents compared to control.

Genes whose perturbation gives this phenotype (375):
- abcf-1 (ABC transporter domain-containing protein): (RNAi) WBPaper00038381
- act-5: (RNAi) WBPaper00038381
- agef-1: (RNAi) WBPaper00038381
- air-1 (Aurora kinase): (RNAi) WBPaper00038381
- algn-11: (RNAi) WBPaper00045573
- algn-14: (RNAi) WBPaper00045573
- algn-2: (RNAi) WBPaper00038381; (RNAi) WBPaper00045573
- ani-2: (RNAi) WBPaper00038381
- apb-1: (RNAi) WBPaper00038381
- arf-1 (ADP-ribosylation factor 1-like 2): (RNAi) WBPaper00038381
- arf-5: (RNAi) WBPaper00038381
- arl-5: (RNAi) WBPaper00024631
- atad-3: (RNAi) WBPaper00038381
- atln-1: (RNAi) WBPaper00038381
- atp-1: (RNAi) WBPaper00038381
- atp-3: (RNAi) WBPaper00038381
- atp-4: (RNAi) WBPaper00038381
- B0412.6: (RNAi) WBPaper00038381
- B0412.7: (RNAi) WBPaper00038381
- bckd-1B: (RNAi) WBPaper00029258
- bir-1: (RNAi) WBPaper00029258
- bud-31: (RNAi) WBPaper00036244
- byn-1: (RNAi) WBPaper00038381
- C16A3.11: (RNAi) WBPaper00038381
- C37C3.2: (RNAi) WBPaper00038381
- C47G2.3: (RNAi) WBPaper00038381
- C49A9.9: (RNAi) WBPaper00038381
- cacn-1: (RNAi) WBPaper00036244
- cap-1: (RNAi) WBPaper00038381
- cars-1 (Cysteine--tRNA ligase, cytoplasmic): (RNAi) WBPaper00038381
- ccf-1: (RNAi) WBPaper00038381
- ccm-3: (RNAi) WBPaper00038381
- cct-1: (RNAi) WBPaper00038381
- cct-2: (RNAi) WBPaper00038381
- cct-4: (RNAi) WBPaper00038381
- cct-5: (RNAi) WBPaper00038381
- cct-6: (RNAi) WBPaper00038381
- cct-7: (RNAi) WBPaper00038381
- cct-8: (RNAi) WBPaper00038381
- cdk-1: (RNAi) WBPaper00038381
- cfim-2: (RNAi) WBPaper00036244
- cgh-1: (RNAi) WBPaper00004905
- chs-1: (RNAi) WBPaper00045573
- chs-2: (RNAi) WBPaper00045573
- cmtr-1: (RNAi) WBPaper00038381
- col-131: (RNAi) WBPaper00038381
- copa-1 (Coatomer subunit alpha): (RNAi) WBPaper00038381
- copb-1: (RNAi) WBPaper00038381
- copb-2: (RNAi) WBPaper00038381
- copd-1: (RNAi) WBPaper00038381
- copg-1 (Coatomer subunit gamma;putative coatomer subunit gamma): (RNAi) WBPaper00038381
- copz-1 (putative coatomer subunit zeta): (RNAi) WBPaper00038381
- cra-1: (RNAi) WBPaper00038381
- csn-2: (RNAi) WBPaper00038381
- cus-2: (RNAi) WBPaper00036244
- cyk-3: (RNAi) WBPaper00038381
- cyk-4: (RNAi) WBPaper00038381
- cyn-15: (RNAi) WBPaper00036244
- cyn-4: (RNAi) WBPaper00036244
- cytb-5.2: (RNAi) WBPaper00029258
- D1046.6: (RNAi) WBPaper00036244
- D2045.9: (RNAi) WBPaper00045573
- dad-1: (RNAi) WBPaper00045573
- dars-1: (RNAi) WBPaper00038381
- dcr-1: (allele) WBPaper00004870
- ddb-1: (RNAi) WBPaper00036429
- ddl-1: (RNAi) WBPaper00038381
- ddx-15: (RNAi) WBPaper00036244
- ddx-23: (RNAi) WBPaper00036244
- dgtr-1: (RNAi) WBPaper00029258
- dhc-1: (RNAi) WBPaper00038381
- div-1: (RNAi) WBPaper00029258
- dpm-1: (RNAi) WBPaper00045573
- dss-1: (allele) WBPaper00031869
- dvc-1: (RNAi) WBPaper00038381
- dxbp-1: (RNAi) WBPaper00036244
- dyn-1: (RNAi) WBPaper00038381
- E02H9.3: (RNAi) WBPaper00038381
- E03H4.8: (RNAi) WBPaper00038381
- eef-2: (RNAi) WBPaper00038381
- efr-3: (RNAi) WBPaper00038381
- eftu-2: (RNAi) WBPaper00038381
- ego-1: (allele) WBPaper00004137; (allele) WB:WBVar00094610
- eif-1: (RNAi) WBPaper00038381
- eif-2Bdelta: (RNAi) WBPaper00038381
- eif-2gamma: (RNAi) WBPaper00038381
- eif-3.B: (RNAi) WBPaper00038381
- eif-3.D: (RNAi) WBPaper00038381
- eif-3.E: (RNAi) WBPaper00038381
- eif-4A3: (RNAi) WBPaper00036244
- emb-8: (RNAi) WBPaper00029258
- emb-9: (RNAi) WBPaper00038381
- erfa-3: (RNAi) WBPaper00038381
- erm-1: (RNAi) WBPaper00038381
- evl-1: (allele) WB:WBVar00000203
- evl-12: (allele) WB:WBVar00000199
- evl-14: (allele) WB:WBVar00000186
- evl-16: (allele) WB:WBVar00000183
- evl-17: (allele) WB:WBVar00000184
- evl-2: (allele) WB:WBVar00000207
- evl-23: (allele) WB:WBVar00000196
- evl-4: (allele) WB:WBVar00000191
- evl-6: (allele) WB:WBVar00000208
- evl-8: (allele) WB:WBVar00000192
- evl-9: (allele) WB:WBVar00000209
- F01G10.9: (RNAi) WBPaper00038381
- F21D5.7: (RNAi) WBPaper00038381
- F29G6.1: (RNAi) WBPaper00038381
- F37C12.14: (RNAi) WBPaper00036244
- F38A1.8: (RNAi) WBPaper00038381
- F40G12.9: (RNAi) WBPaper00029258
- F47G6.t1: (RNAi) WBPaper00029258
- F49C12.12: (RNAi) WBPaper00038381
- F54E7.11: (RNAi) WBPaper00038381
- F59C6.12: (RNAi) WBPaper00038381
- F59E12.17: (RNAi) WBPaper00038381
- fars-1: (RNAi) WBPaper00038381
- fbf-1 (Fem-3 mRNA-binding factor 1): (RNAi) WBPaper00002949
- fbf-2: (RNAi) WBPaper00002949
- fdps-1: (RNAi) WBPaper00038381
- fnta-1: (RNAi) WBPaper00029258
- fos-1 (Transcription factor fos-1): (allele) WB:WBVar00000195
- gck-1: (RNAi) WBPaper00038381
- gei-4: (RNAi) WBPaper00038381
- gfat-2 (glutamine--fructose-6-phosphate transaminase (isomerizing)): (RNAi) WBPaper00029258
- ggtb-1: (RNAi) WBPaper00038381
- gld-1: (allele) WBPaper00002113
- gld-2: (RNAi) WBPaper00038381
- gld-3: (RNAi) WBPaper00038381
- glp-4: (allele) WB:WBVar00094609; (allele) WB:WBVar00604217; (RNAi) WBPaper00038381
- gly-4: (RNAi) WBPaper00045573
- gna-2: (RNAi) WBPaper00029258
- gst-25: (RNAi) WBPaper00029258
- gut-2: (RNAi) WBPaper00036244
- hars-1 (Histidine--tRNA ligase): (RNAi) WBPaper00038291
- hil-7: (RNAi) WBPaper00029258
- hmgr-1: (RNAi) WBPaper00038381
- hmgs-1: (RNAi) WBPaper00038381
- hrpa-1: (RNAi) WBPaper00003988
- hrpr-1: (RNAi) WBPaper00038381
- hrpu-1: (RNAi) WBPaper00036244
- hsp-1: (RNAi) WBPaper00038381
- hsp-4: (RNAi) WBPaper00038381
- hsp-6: (RNAi) WBPaper00028954
- hsp-90: (RNAi) WBPaper00038381
- hst-2: (RNAi) WBPaper00045573
- hst-3.1: (RNAi) WBPaper00045573
- ifet-1: (RNAi) WBPaper00038381
- iff-1: (RNAi) WBPaper00038381
- ifg-1: (RNAi) WBPaper00038381
- imb-3: (RNAi) WBPaper00038381
- ints-4: (RNAi) WBPaper00038381
- isy-1: (RNAi) WBPaper00036244
- K01G5.10: (RNAi) WBPaper00036244
- K09E4.1: (RNAi) WBPaper00036244
- kin-18: (RNAi) WBPaper00038381
- kin-19 (Casein kinase I isoform alpha): (RNAi) WBPaper00038381
- larp-1: (allele) WBPaper00031914
- lars-1: (RNAi) WBPaper00038381
- let-2: (allele) WBPaper00000241
- let-418: (allele) WB:WBVar00000202
- let-765: (RNAi) WBPaper00038381
- lev-11 (Levamisole resistant protein 11;Tropomyosin;Tropomyosin isoforms a/b/d/f;Tropomyosin isoforms c/e): (RNAi) WBPaper00013408
- lin-3: (RNAi) WBPaper00038381
- lin-41: (RNAi) WBPaper00038381
- lin-45: (RNAi) WBPaper00038381
- lmn-1: (RNAi) WBPaper00038381
- lnkn-1 (Protein linkin): (RNAi) WBPaper00029258
- lpd-2: (RNAi) WBPaper00038381
- lpd-5: (RNAi) WBPaper00038381
- lsm-5: (RNAi) WBPaper00036244
- mdt-18: (RNAi) WBPaper00038381
- mfsd-13.2: (RNAi) WBPaper00038381
- mig-22: (RNAi) WBPaper00045573
- mir-1832.1: (RNAi) WBPaper00029258
- mog-2: (RNAi) WBPaper00036244
- mog-3: (allele) WBPaper00001883
- mog-4: (RNAi) WBPaper00036244
- mog-5: (RNAi) WBPaper00038381
- mog-7 (GCF C-terminal domain-containing protein): (RNAi) WBPaper00036244; (RNAi) WBPaper00038381
- mrg-1: (RNAi) WBPaper00038381
- mrpl-40: (RNAi) WBPaper00029258
- mrps-10: (RNAi) WBPaper00038381
- mtr-4: (RNAi) WBPaper00036244
- mup-2: (RNAi) WBPaper00038381
- nars-1: (RNAi) WBPaper00038381
- ncbp-2: (RNAi) WBPaper00036244
- ndub-10: (RNAi) WBPaper00038381
- nex-3: (RNAi) WBPaper00029258
- nhr-6: (RNAi) WBPaper00031349
- nmt-1: (RNAi) WBPaper00038381
- noah-2: (RNAi) WBPaper00038381
- noca-1: (RNAi) WBPaper00038381
- npp-10: (RNAi) WBPaper00038381
- npp-7: (RNAi) WBPaper00038381
- nsf-1: (RNAi) WBPaper00038381
- nud-1: (RNAi) WBPaper00038381
- oma-1: (RNAi) WBPaper00028730
- ooc-4: (allele) WB:WBVar00144546
- oops-1: (RNAi) WBPaper00038381
- orai-1: (RNAi) WBPaper00038381
- osgn-1: (RNAi) WBPaper00038381
- paa-1: (RNAi) WBPaper00038381
- pab-1: (RNAi) WBPaper00038381
- pad-1: (RNAi) WBPaper00029258
- pars-1: (RNAi) WBPaper00038381
- pas-3: (RNAi) WBPaper00038381
- pas-4: (RNAi) WBPaper00038381
- pas-5: (allele) WBPaper00032182; (RNAi) WBPaper00038381
- pat-10: (RNAi) WBPaper00038381
- pat-3: (RNAi) WBPaper00038381
- pat-4: (RNAi) WBPaper00038381
- patr-1: (RNAi) WBPaper00029258
- pbs-1: (RNAi) WBPaper00038381
- pbs-2: (RNAi) WBPaper00038381
- perm-2: (RNAi) WBPaper00038381
- pes-8: (RNAi) WBPaper00038381
- pfd-2: (RNAi) WBPaper00029258
- pho-1: (RNAi) WBPaper00029258
- pigb-1: (RNAi) WBPaper00038381
- plc-1: (RNAi) WBPaper00038381
- plc-3: (RNAi) WBPaper00038381
- plk-1: (RNAi) WBPaper00038381
- plrg-1: (RNAi) WBPaper00038381
- pod-1: (RNAi) WBPaper00038381
- ppk-1: (RNAi) WBPaper00038381
- prp-17: (RNAi) WBPaper00036244
- prp-18: (RNAi) WBPaper00036244
- prp-19: (RNAi) WBPaper00038381
- prp-21: (RNAi) WBPaper00036244
- prp-31: (RNAi) WBPaper00036244
- prp-4: (RNAi) WBPaper00036244
- prp-8: (RNAi) WBPaper00038381
- prp-9: (RNAi) WBPaper00036244
- rab-1: (RNAi) WBPaper00038381
- rab-11.1 (Ras-related protein rab-11.1): (RNAi) WBPaper00038381
- rab-18: (RNAi) WBPaper00036244
- rab-6.2: (RNAi) WBPaper00038381
- ran-1: (RNAi) WBPaper00038381
- rbm-22: (RNAi) WBPaper00036244
- rbmx-2: (RNAi) WBPaper00036244
- rga-3: (RNAi) WBPaper00038381
- rho-1: (RNAi) WBPaper00038381
- rike-1: (RNAi) WBPaper00038381
- rme-2: (allele) WBPaper00003831
- rnf-113: (RNAi) WBPaper00036244
- rnp-2 (RRM domain-containing protein): (RNAi) WBPaper00036244
- rnp-5 (RRM domain-containing protein): (RNAi) WBPaper00036244
- rnp-6 (Poly(U)-binding-splicing factor rnp-6): (RNAi) WBPaper00036244
- rnr-2: (RNAi) WBPaper00038381
- rog-1: (RNAi) WBPaper00038381
- rpb-11: (RNAi) WBPaper00038381
- rpb-2: (RNAi) WBPaper00038381
- rpc-2: (RNAi) WBPaper00038381
- rpc-25 (DNA-directed RNA polymerase III subunit RPC8): (RNAi) WBPaper00038381
- rpl-23A.2 (Large ribosomal subunit protein uL23B): (RNAi) WBPaper00038381
- rpl-36: (RNAi) WBPaper00038381
- rplp-0: (RNAi) WBPaper00038381
- rpn-10: (RNAi) WBPaper00028730
- rpn-7: (RNAi) WBPaper00038381
- rps-11: (RNAi) WBPaper00038381
- rps-12: (RNAi) WBPaper00038381
- rps-13: (RNAi) WBPaper00038381
- rps-14: (RNAi) WBPaper00038381
- rps-16: (RNAi) WBPaper00038381
- rps-17: (RNAi) WBPaper00038381
- rps-18: (RNAi) WBPaper00038381
- rps-2 (Small ribosomal subunit protein uS5): (RNAi) WBPaper00038381
- rps-21: (RNAi) WBPaper00038381
- rps-24: (RNAi) WBPaper00038381
- rps-28 (Small ribosomal subunit protein eS28): (RNAi) WBPaper00038381
- rps-29 (Small ribosomal subunit protein uS14): (RNAi) WBPaper00038381
- rps-3: (RNAi) WBPaper00038381
- rps-6: (RNAi) WBPaper00038381
- rpsa-1: (RNAi) WBPaper00038381
- rpt-1 (26S proteasome regulatory subunit 7): (RNAi) WBPaper00038381
- rpt-3: (RNAi) WBPaper00038381
- rpt-4: (RNAi) WBPaper00038381
- rpt-5: (RNAi) WBPaper00038381
- rsp-8: (RNAi) WBPaper00029258
- sam-4: (RNAi) WBPaper00038381
- sap-49: (RNAi) WBPaper00036244
- sar-1: (RNAi) WBPaper00038381
- sec-12: (RNAi) WBPaper00038381
- sec-23: (RNAi) WBPaper00006236; (RNAi) WBPaper00038381
- sec-24.1: (RNAi) WBPaper00038381
- sec-61.A: (RNAi) WBPaper00038381
- sfa-1: (RNAi) WBPaper00036244
- sftb-1: (RNAi) WBPaper00036244; (RNAi) WBPaper00038381
- skp-1: (RNAi) WBPaper00038381
- sli-3: (allele) WBPaper00028495
- sluh-7: (RNAi) WBPaper00036244
- sly-1: (RNAi) WBPaper00038381
- smgl-1: (RNAi) WBPaper00038381
- sna-3 (NADAR domain-containing protein): (RNAi) WBPaper00038381
- snap-1: (RNAi) WBPaper00038381
- snap-29: (RNAi) WBPaper00038381
- snr-1: (RNAi) WBPaper00038381
- snr-2: (RNAi) WBPaper00038381
- snr-6: (RNAi) WBPaper00036244; (RNAi) WBPaper00038381
- snrp-200: (RNAi) WBPaper00036244
- snu-23: (RNAi) WBPaper00036244
- snu-66: (RNAi) WBPaper00036244
- spcs-2: (RNAi) WBPaper00038381
- spe-15: (RNAi) WBPaper00029258
- spe-26: (RNAi) WBPaper00029258
- sptf-3: (allele) WBPaper00040151
- sqv-1: (allele) WBPaper00003405
- sqv-2: (allele) WBPaper00003405
- sqv-3: (allele) WBPaper00003405
- sqv-4: (allele) WBPaper00003405; (RNAi) WBPaper00038381
- sqv-6 (Xylosyltransferase sqv-6;protein xylosyltransferase): (allele) WBPaper00003405
- sqv-7: (allele) WBPaper00003405
- sqv-8: (allele) WBPaper00003405
- src-2: (RNAi) WBPaper00029258
- srpa-68: (RNAi) WBPaper00038381
- stip-1: (RNAi) WBPaper00036244
- stt-3: (RNAi) WBPaper00045573
- sup-40: (allele) WB:WBVar00088482
- syf-2: (RNAi) WBPaper00036244
- syf-3: (RNAi) WBPaper00038381
- syx-4: (RNAi) WBPaper00038381
- syx-5: (RNAi) WBPaper00038381
- szy-4: (RNAi) WBPaper00038381
- T01C3.11: (RNAi) WBPaper00038381
- T05G5.17: (RNAi) WBPaper00038381
- T05H4.11: (RNAi) WBPaper00038381
- T07A9.14: (RNAi) WBPaper00038381
- T26G10.1: (RNAi) WBPaper00038381
- tads-1 (Replication termination factor 2): (RNAi) WBPaper00038381
- taf-12: (RNAi) WBPaper00029258
- tat-5: (RNAi) WBPaper00038381
- tba-1: (RNAi) WBPaper00038381
- tbg-1: (RNAi) WBPaper00038381
- tcer-1: (RNAi) WBPaper00036244
- teg-4: (RNAi) WBPaper00038381
- tkr-3: (RNAi) WBPaper00038381
- tomm-40: (RNAi) WBPaper00038381
- top-3A: (RNAi) WBPaper00004118
- tpxl-1: (RNAi) WBPaper00038381
- tth-1: (allele) WBPaper00023907
- ttr-14: (RNAi) WBPaper00038381
- uaf-1: (RNAi) WBPaper00036244
- uaf-2: (RNAi) WBPaper00038381
- uba-1: (RNAi) WBPaper00038381
- ubq-1: (RNAi) WBPaper00038381
- ufd-2: (RNAi) WBPaper00028730
- unc-37: (RNAi) WBPaper00029258
- unc-45: (RNAi) WBPaper00038381
- unc-64 (Syntaxin-1A homolog): (allele) WB:WBVar00143056
- uri-1: (RNAi) WBPaper00038381
- vbh-1: (RNAi) WBPaper00036244
- vha-1: (RNAi) WBPaper00038381
- vha-10 (putative V-type proton ATPase subunit G): (RNAi) WBPaper00038381
- vha-12: (RNAi) WBPaper00038381
- vha-13: (RNAi) WBPaper00038381
- vha-14: (RNAi) WBPaper00038381
- vha-16: (RNAi) WBPaper00038381
- vha-19: (RNAi) WBPaper00038381
- vha-2 (V-type proton ATPase 16 kDa proteolipid subunit c 3): (RNAi) WBPaper00038381
- vha-4: (RNAi) WBPaper00038381
- vha-8: (RNAi) WBPaper00038381
- vha-9: (RNAi) WBPaper00038381
- vps-45: (RNAi) WBPaper00038381
- wee-1.3: (RNAi) WBPaper00038381
- Y32G9B.1: (RNAi) WBPaper00038381
- Y46G5A.t1: (RNAi) WBPaper00036244
- Y51A2A.4: (RNAi) WBPaper00038381
- Y57E12AL.6: (RNAi) WBPaper00038381
- Y65B4A.8: (RNAi) WBPaper00036244
- yju-2: (RNAi) WBPaper00036244
- ykt-6: (RNAi) WBPaper00038381; (RNAi) WBPaper00045573
- ZK637.4: (RNAi) WBPaper00029258
- ZK686.3: (RNAi) WBPaper00038381
- zmp-2: (RNAi) WBPaper00038381

Identifier: WBPhenotype:0001260
Parent terms: is a germ cell morphology variant
Child terms with annotated genes: giant oocytes (29); endomitotic oocytes (64); oocyte accumulation (30); oocytes stacked (12); oocytes disorganized (73); oocyte number decreased (357); oocytes small (131); multiple nuclei oocyte (68); oocytes lack nucleus (119)
